typical adult-onset autosomal dominant demyelinating leukodystrophy
Mus musculus, Alliance of Genome Resources disease annotations

An adult onset demyelinating leukodystrophy characterized by autonomic abnormalities, pyramidal and cerebellar dysfunction, and symmetric demyelination of the CNS, presenting in the fourth or fifth decade of life, and that has material basis in a heterozygous tandem genomic duplication on chromosome 5q23 that results in an extra copy of the lamin B1 gene (LMNB1), but also alters regulatory sequences that affect expression of other genes.

Identifier: DOID:0060785
Synonyms: ADLD; adult-onset autosomal dominant demyelinating leukodystrophy; adult-onset autosomal dominant leukodystrophy; adult-onset leukodystrophy; autosomal-dominant or late-onset type Pelizaeus-Merzbacher disease; multiple sclerosis-like disorder
Parent terms: is a autosomal dominant disease; is a adult onset demyelinating leukodystrophy
Evidence codes: IEA electronic annotation; TAS traceable author statement

Associated genes (1):
- Lmnb1 (lamin B1): implicated, TAS (Tg(Lmnb1)1Yfu) PMID:23676464 | implicated via orthology, IEA based on LMNB1 (Hsa)
